GO term: cholesterol homeostasis
Species: Homo sapiens
Database: Gene Ontology annotations
Description: Any process involved in the maintenance of an internal steady state of cholesterol within an organism or cell.
Identifier: GO:0042632
Parent terms: is a sterol homeostasis
Aspect: biological process
Evidence codes: IBA biological aspect of ancestor; IC inferred by curator; IDA direct assay; IEA electronic annotation; IEP expression pattern; IGI genetic interaction; IMP mutant phenotype; ISS sequence or structural similarity; NAS non-traceable author statement; TAS traceable author statement

Genes annotated directly (77):
- NEGR1 (neuronal growth regulator 1): acts upstream of or within, IDA PMID:27940359
- LDLR (low density lipoprotein receptor): involved in, IMP PMID:17142622; TAS PMID:20005821; IGI with APOE (occurs in blood plasma; part of response to caloric restriction) PMID:24412220; IMP PMID:6299582; 2 more
- APOC3 (apolipoprotein C3): involved in, IMP PMID:18767813; IBA
- MIR144 (microRNA 144): involved in, IDA (occurs in hepatocyte) PMID:23519695; IGI with ABCA1 PMID:24733347
- APOE (apolipoprotein E): involved in, IGI with LDLR (occurs in blood plasma; part of response to caloric restriction) PMID:24412220; IDA PMID:9649566
- RAB7A (RAB7A, member RAS oncogene family): involved in, IDA PMID:19564404
- CD24 (CD24 molecule): involved in, IEA; ISS PMID:16390867
- SOAT2 (sterol O-acyltransferase 2): involved in, TAS PMID:11401500; IEA
- ANGPTL3 (angiopoietin like 3): involved in, IDA PMID:17110602; IBA; IEA
- ABCA1 (ATP binding cassette subfamily A member 1): involved in, IDA PMID:10431236; TAS PMID:24097981
- FURIN (furin, paired basic amino acid cleaving enzyme): acts upstream of, IDA PMID:16912035
- APOA4 (apolipoprotein A4): involved in, IDA PMID:1935934
- ACOX1 (acyl-CoA oxidase 1): involved in, IGI with UniProtKB:Q9R0H0 PMID:20195242
- MIR590 (microRNA 590): involved in, IDA (occurs in macrophage; part of low-density lipoprotein particle mediated signaling) PMID:25149060
- EPHX2 (epoxide hydrolase 2): involved in, IDA PMID:18974052; IBA; IEA
- APOA5 (apolipoprotein A5): involved in, IDA PMID:19121291
- NPC2 (NPC intracellular cholesterol transporter 2): involved in, IDA PMID:12719428; IMP PMID:15937921
- FABP3 (fatty acid binding protein 3): involved in, ISS (occurs in brain); IEA
- MIR34A (microRNA 34a): involved in, ISS (occurs in blood plasma)
- ABCG5 (ATP binding cassette subfamily G member 5): involved in, IMP PMID:11099417; IMP PMID:27144356; IBA; IEA
- TTC39B (tetratricopeptide repeat domain 39B): involved in, ISS; IBA
- CETP (cholesteryl ester transfer protein): involved in, IMP PMID:2586614; IBA
- ABCG8 (ATP binding cassette subfamily G member 8): involved in, IMP PMID:11099417; IMP PMID:27144356; IBA; IEA
- PCSK5 (proprotein convertase subtilisin/kexin type 5): acts upstream of, IDA PMID:16912035
- MIR33B (microRNA 33b): involved in, IMP (occurs in peritoneal macrophage) PMID:24931346
- MIR208A (microRNA 208a): acts upstream of, ISS (occurs in heart)
- DCTN1 (dynactin subunit 1): involved in, IDA PMID:19564404
- MIR19B1 (microRNA 19b-1): involved in, IDA (part of apolipoprotein A-I-mediated signaling pathway; occurs in macrophage derived foam cell) PMID:25084135; IDA (occurs in macrophage derived foam cell; part of cellular response to diosgenin) PMID:25765596
- MIR132 (microRNA 132): involved in, IDA (occurs in endothelial cell of umbilical vein) PMID:24924687
- MTTP (microsomal triglyceride transfer protein): involved in, IBA; IEA
- PCSK9 (proprotein convertase subtilisin/kexin type 9): involved in, IDA PMID:16912035; IMP PMID:17170371; IEA
- MALL (mal, T cell differentiation protein like): involved in, NAS PMID:11294831
- LDLRAP1 (low density lipoprotein receptor adaptor protein 1): involved in, IMP PMID:15166224
- CNBP (CCHC-type zinc finger nucleic acid binding protein): involved in, TAS PMID:2562787
- LPL (lipoprotein lipase): involved in, IMP (occurs in macrophage; part of low-density lipoprotein particle mediated signaling) PMID:25149060; IBA
- AKR1C1 (aldo-keto reductase family 1 member C1): involved in, TAS PMID:8486699
- OSBPL1A (oxysterol binding protein like 1A): involved in, IDA PMID:19564404
- DISP3 (dispatched RND transporter family member 3): involved in, ISS PMID:19179482
- LIPG (lipase G, endothelial type): involved in, IMP PMID:19136670; IBA
- HDAC9 (histone deacetylase 9): involved in, IDA (occurs in macrophage) PMID:28855441
- APOA2 (apolipoprotein A2): involved in, IDA PMID:14967812; IBA
- NR1H2 (nuclear receptor subfamily 1 group H member 2): involved in, ISS; IBA
- TMEM97 (transmembrane protein 97): involved in, IDA PMID:19583955
- APOA1 (apolipoprotein A1): involved in, IMP PMID:15464323; IDA PMID:21571275
- CYP7A1 (cytochrome P450 family 7 subfamily A member 1): involved in, IEA; ISS; IBA
- CAV1 (caveolin 1): involved in, TAS PMID:11294831; ISS
- NR1H3 (nuclear receptor subfamily 1 group H member 3): involved in, IDA PMID:18511497; ISS; IBA; IEA
- INSIG1 (insulin induced gene 1): involved in, IDA PMID:12202038
- NR1H4 (nuclear receptor subfamily 1 group H member 4): involved in, IBA; IEA
- APOB (apolipoprotein B): involved in, IMP PMID:2563166; IBA
- ABCG4 (ATP binding cassette subfamily G member 4): involved in, ISS; IBA; IEA
- APOM (apolipoprotein M): involved in, IC PMID:15793583
- MIR148A (microRNA 148a): involved in, IDA (occurs in hepatocyte) PMID:26437365; ISS
- ABCA2 (ATP binding cassette subfamily A member 2): involved in, IEP PMID:15238223
- ABCA5 (ATP binding cassette subfamily A member 5): involved in, IMP PMID:25125465
- RILP (Rab interacting lysosomal protein): involved in, IDA PMID:19564404
- NFE2L1 (NFE2 like bZIP transcription factor 1): involved in, ISS PMID:29149604
- ACSM1 (acyl-CoA synthetase medium chain family member 1): involved in, NAS PMID:15361761
- LIPC (lipase C, hepatic type): involved in, IMP PMID:1883393; IBA
- ACSM3 (acyl-CoA synthetase medium chain family member 3): involved in, NAS PMID:15361761
- NPC1 (NPC intracellular cholesterol transporter 1): involved in, IDA PMID:12719428; IMP PMID:28784760; IMP PMID:9211849; IMP PMID:9927649; 3 more
- ABCG1 (ATP binding cassette subfamily G member 1): involved in, IEP PMID:11500512; IDA PMID:15994327; IBA
- MIR302A (microRNA 302a): involved in, IDA (occurs in macrophage) PMID:25524771
- MIR27B (microRNA 27b): involved in, IDA (occurs in hepatocyte) PMID:26520906
- CES1 (carboxylesterase 1): involved in, IMP (occurs in macrophage) PMID:18762277
- LCAT (lecithin-cholesterol acyltransferase): involved in, IDA PMID:4335615
- LAMTOR1 (late endosomal/lysosomal adaptor, MAPK and MTOR activator 1): involved in, IMP PMID:20544018; IEA
- MIR182 (microRNA 182): involved in, IDA (occurs in macrophage) PMID:28855441
- APOC2 (apolipoprotein C2): involved in, IC PMID:15778093
- HSDL2 (hydroxysteroid dehydrogenase like 2): involved in, IMP PMID:38820148; IEA
- SOAT1 (sterol O-acyltransferase 1): involved in, TAS PMID:11401500; IDA PMID:32433614; IEA
- LRP5 (LDL receptor related protein 5): involved in, IMP PMID:18721193; IMP PMID:20146170
- LDAH (lipid droplet associated hydrolase): involved in, IMP PMID:24357060; ISS; IBA; IEA
- PLA2G10 (phospholipase A2 group X): involved in, IEA; ISS PMID:20844270
- MIR185 (microRNA 185): involved in, IDA PMID:26523989
- MIR30C1 (microRNA 30c-1): involved in, ISS (occurs in blood plasma) PMID:27365390
- VAPA (VAMP associated protein A): involved in, IDA PMID:19564404

Genes annotated directly: involved in, ISS (10):
CAV3 FGFR4 GPHRA GPHRB GPIHBP1 GRAMD1B MINAR2 MIR128-1 NR1D1 XBP1

Genes annotated directly: involved in, IBA (8):
CYP39A1 CYP7B1 NPC1L1 PLA2G12B PNLIP PNLIPRP1 PNLIPRP2 PNLIPRP3

Genes annotated directly: involved in, ISS; IEA (11):
ABCB11, DGAT2, EHD1, HNF4A, IL18, LIMA1, RALY, RORA, SCARB1, SIRT1, TSKU

Genes annotated directly: involved in, IEA (4):
TSPO MYLIP PLPP6 MED13

Shown not to apply (1):
- NR1D1 : involved in, IDA PMID:18511497

Complexes and other annotated entities (1):
- hsa-miR-155-5p: acts upstream of, IMP (occurs in macrophage derived foam cell; part of cellular response to low-density lipoprotein particle stimulus) PMID:21030878
